Pyridoxine-responsive sideroblastic anemia
Homo sapiens, DisGeNET, all sources

UMLS: C0272027
Class: Disease or Syndrome

Score 0.1 to 0.3 (23):
- BRCA1 (BRCA1 DNA repair associated)
- BRCA2 (BRCA2 DNA repair associated)
- ERCC4 (ERCC excision repair 4, endonuclease catalytic subunit)
- FANCA (FA complementation group A)
- FANCC (FA complementation group C)
- FANCD2 (FA complementation group D2)
- FANCE (FA complementation group E)
- FANCB (FA complementation group B)
- FANCF (FA complementation group F)
- FANCG (FA complementation group G)
- RAD51 (RAD51 recombinase)
- RAD51C (RAD51 paralog C)
- XRCC2 (X-ray repair cross complementing 2)
- MAD2L2 (mitotic arrest deficient 2 like 2)
- UBE2T (ubiquitin conjugating enzyme E2 T)
- FANCL (FA complementation group L)
- RFWD3 (ring finger and WD repeat domain 3)
- PNPO (pyridoxamine 5'-phosphate oxidase)
- FANCI (FA complementation group I)
- FANCM (FA complementation group M)
- PALB2 (partner and localizer of BRCA2)
- BRIP1 (BRCA1 interacting DNA helicase 1)
- SLX4 (SLX4 structure-specific endonuclease subunit)

Score below 0.1, mostly text-mined (1):
- ALAS2 (5'-aminolevulinate synthase 2)
